RBMY1A1 (Homo sapiens): relations recorded in curated interaction databases

RBMY1A1 interacts with AEN (IntAct/BioGRID) [PMID 25416956]; APOBEC3C (IntAct/BioGRID) [PMID 25416956]; CBX2 (IntAct/BioGRID) [PMID 25416956]; CIRBP (IntAct/BioGRID) [PMID 25416956]; CLK3 (IntAct/BioGRID) [PMID 25416956]; COG8 (HPRD) [PMID 11149922]; DAAM2 (BioGRID) [PMID 25416956]; DDX20 (HPRD) [PMID 11149922]; DHX57 (IntAct/BioGRID) [PMID 32296183]; DHX9 (HPRD) [PMID 11149922]; GEMIN2 (HPRD) [PMID 11149922]; GNPDA1 (HPRD) [PMID 10749975]; GTF2B (HPRD) [PMID 11149922]; HBZ (IntAct/BioGRID) [PMID 32296183]; HNRNPK (IntAct/BioGRID) [PMID 25416956, 32296183]; IGF2BP1 (IntAct) [PMID 19029303]; KHDRBS2 (IntAct) [PMID 30886144]; LMNTD2 (IntAct/BioGRID) [PMID 32296183]; LNX1 (IntAct/BioGRID) [PMID 25416956, 29892012]; MYPOP (IntAct/BioGRID) [PMID 32296183]; PCDHB14 (IntAct/BioGRID) [PMID 25416956, 32296183]; PRPF31 (IntAct/BioGRID) [PMID 25416956, 25910212, 32296183]; PRR3 (IntAct/BioGRID) [PMID 25416956, 32296183]; RASD1 (IntAct/BioGRID) [PMID 32296183]; RBM3 (IntAct/BioGRID) [PMID 25416956, 29892012, 32296183].
RBMY1A1 interacts with RBMX (IntAct/BioGRID) [PMID 25416956, 32296183]; RBMY1F (IntAct/BioGRID) [PMID 30886144, 32296183]; RBMY1J (IntAct/BioGRID) [PMID 30886144, 32296183]; SENP2 (BioGRID) [PMID 29969578]; SNRPA (IntAct/BioGRID) [PMID 30886144, 32296183]; SNRPB2 (HPRD) [PMID 11149922]; SNRPN (HPRD) [PMID 11149922]; SRSF3 (HPRD) [PMID 10823932]; SRSF9 (HPRD) [PMID 10823932]; TERF1 (IntAct/BioGRID) [PMID 21044950]; TH (IntAct/BioGRID) [PMID 32296183]; TRA2B (HPRD) [PMID 10749975]; YTHDC1 (IntAct/BioGRID) [PMID 32296183]; YWHAE (BioGRID) [PMID 20462248]; ZNF317 (IntAct/BioGRID) [PMID 21516116, 25416956, 31515488, 32296183].